Organism: Canis lupus familiaris
Source: Gene Ontology annotations
Aspect: molecular function
Evidence codes: IBA biological aspect of ancestor; IEA electronic annotation

Genes annotated directly (1):
- SLC25A17 (solute carrier family 25 member 17): enables, IBA; IEA

GO term: FMN transmembrane transporter activity
Enables the directed movement of flavine mononucleotide (FMN) from one side of a membrane to the other.
Identifier: GO:0044610
Synonyms: flavine mononucleotide transmembrane transporter activity
Parent terms: is a nucleotide transmembrane transporter activity; is a carbohydrate derivative transmembrane transporter activity
